# HOTAIR

Organism: Homo sapiens
Source: miEAA, NPInter mature

microRNAs (11):
- hsa-miR-519d-3p
- hsa-miR-23b-3p
- hsa-miR-331-3p
- hsa-miR-101-3p
- hsa-miR-152-3p
- hsa-miR-126-5p
- hsa-miR-1306-3p
- hsa-miR-141-3p
- hsa-miR-143-3p
- hsa-miR-214-5p
- hsa-miR-106a-3p
